Disease: familial hypercholanemia 3
Species: Xenopus tropicalis
Database: Alliance of Genome Resources disease annotations
Description: A steroid inherited metabolic disorder characterized by onset of symptoms, including jaundice and failure to thrive, in early infancy that has material basis in homozygous or compound heterozygous mutation in the BAAT gene on chromosome 9q31.
Identifier: DOID:0061180
Synonyms: BAAT-RELATED CONDITION; BACD1; BILE ACID CONJUGATION DEFECT 1; FHCA3; Hypercholanemia, familial 3
Parent terms: is a autosomal recessive disease; is a Avitaminosis; is a Familial Hypercholanemia
Evidence codes: IEA electronic annotation

Associated genes (8):
- LOC100497580 (acyl-coenzyme A amino acid N-acyltransferase 1): implicated via orthology, IEA based on BAAT (Hsa)
- LOC100496940 (acyl-coenzyme A amino acid N-acyltransferase 2): implicated via orthology, IEA based on BAAT (Hsa)
- LOC116408197 (acyl-coenzyme A amino acid N-acyltransferase 2-like): implicated via orthology, IEA based on BAAT (Hsa)
- LOC100497738 (acyl-coenzyme A amino acid N-acyltransferase 2): implicated via orthology, IEA based on BAAT (Hsa)
- baat (bile acid-CoA:amino acid N-acyltransferase): implicated via orthology, IEA based on BAAT (Hsa)
- LOC100497260 (acyl-coenzyme A amino acid N-acyltransferase 2): implicated via orthology, IEA based on BAAT (Hsa)
- acnat1 (acyl-coenzyme A amino acid N-acyltransferase 1 gene 1): implicated via orthology, IEA based on BAAT (Hsa)
- LOC100497423 (acyl-coenzyme A amino acid N-acyltransferase 2): implicated via orthology, IEA based on BAAT (Hsa)
